ion channel regulator activity
Macaca mulatta, Gene Ontology annotations

Modulates the activity of a channel via direct interaction with it. A channel catalyzes energy-independent facilitated diffusion, mediated by passage of a solute through a transmembrane aqueous pore or channel.

Identifier: GO:0099106
Parent terms: is a channel regulator activity
Child terms with annotated genes: calcium channel regulator activity (41); ion channel inhibitor activity (29); potassium channel regulator activity (52); sodium channel regulator activity (28); chloride channel regulator activity (6)
Aspect: molecular function
Evidence codes: IBA biological aspect of ancestor; IEA electronic annotation

Genes annotated directly (3):
- OXSR1 (oxidative stress responsive kinase 1): enables, IEA
- STK39 (serine/threonine kinase 39): enables, IEA
- UNC93A (unc-93 homolog A): enables, IBA

Further genes annotated to more specific terms (128):
CACNG7, LRRC55, SCN3B, FKBP1A, STOML1, FGF12, A0A5F7ZEM1, GRM7, KCNG1, KCNS1, LOC100425888, FGF14, AKT1, RANGRF, GRM3, LRRC52, PTPN3, BSND, WNK2, TMEM168, PACSIN3, WNK4, GRM2, CALM3, STAC,
SLC30A1, LRRC26, KCNAB1, KCNMB2, GLRX, SGK1, PCSK9, PRKCB, TRAPPC1, CACNB1, CACNG6, SCN2B, CABP2, ADRB2, KCNIP1, LOC114669762, REM1, KCNS3, YWHAE, SCN1B, KCNE4, A0A5F8AHW3, FXYD5, CABP4, KCNG4,
GPD1L, STIMATE, DLG1, DPP10, GEM, CAV3, CACNG1, STX1A, NEDD4, FGF13, FXYD1, SGK3, KCNIP2, CABP1, KCNB1, KCNG3, WNK3, NHERF1, ATP2A2, MCUB, PRKG1, KCNG2, AMIGO1, KCNMB4, KCNAB2,
KCNIP3, MRPS6, ITPR1, CACNB4, SCN4B, FKBP1B, STIM2, FXYD3, LAMP1, KCNV2, LRRC38, CALM2, KCNMB1, STOM, FXYD4, RRAD, ARPP19, KCNMB3, STIM1, REM2, WWP2, CALM1, FHL1, STAC3, FLNA,
SGK2, WNK1, DPP6, STAC2, CHRNA7, ATP2A3, NEDD4L, FXYD6, STOML3, KCNE3, AKAP9, KCNIP4, TMPRSS3, KCNE5, PHPT1, CLCN2, COMMD1, GNB1, KCNV1, KCNS2, GSTM4, MICU1, CFTR, RASA3, LAMP2,
FXYD7, KCNB2, FGF11
